UBXN4
Homo sapiens, miEAA, NPInter mature

microRNAs (76):
hsa-miR-146a-3p hsa-miR-4307 hsa-miR-3121-3p hsa-miR-7-2-3p hsa-miR-1243 hsa-miR-1231 hsa-miR-27b-3p hsa-miR-412-3p hsa-miR-4311 hsa-miR-92a-1-5p hsa-miR-4301 hsa-miR-340-3p hsa-miR-4282 hsa-miR-9-5p hsa-miR-518e-3p hsa-miR-520c-3p hsa-miR-633 hsa-miR-553 hsa-miR-3133 hsa-miR-527 hsa-miR-320b hsa-miR-2116-3p hsa-miR-519c-3p hsa-miR-885-3p hsa-miR-452-3p
hsa-miR-191-3p hsa-miR-374a-3p hsa-miR-370-3p hsa-miR-4274 hsa-miR-19a-3p hsa-miR-320c hsa-miR-493-5p hsa-miR-422a hsa-miR-518a-3p hsa-miR-374b-3p hsa-miR-224-3p hsa-miR-200c-3p hsa-miR-4277 hsa-miR-511-5p hsa-miR-517-5p hsa-miR-33a-3p hsa-miR-523-3p hsa-miR-320a-3p hsa-miR-518f-3p hsa-miR-561-3p hsa-miR-4288 hsa-miR-518c-3p hsa-miR-1283 hsa-miR-518d-3p hsa-miR-20a-3p
hsa-miR-3125 hsa-miR-632 hsa-miR-378c hsa-miR-1278 hsa-miR-1208 hsa-miR-27a-3p hsa-miR-515-3p hsa-miR-522-3p hsa-miR-3185 hsa-miR-146b-3p hsa-miR-19b-1-5p hsa-miR-141-3p hsa-miR-513a-3p hsa-miR-133b hsa-miR-630 hsa-miR-526b-3p hsa-miR-320d hsa-miR-4321 hsa-miR-4429 hsa-miR-4251 hsa-miR-142-3p hsa-miR-526a-5p hsa-miR-450b-3p hsa-miR-519b-3p hsa-miR-519a-3p
hsa-miR-378a-5p
